Organism: Gallus gallus
Source: Gene Ontology annotations
Aspect: biological process
Evidence codes: IBA biological aspect of ancestor; IEA electronic annotation

Genes annotated directly (3):
- PSMD10 (proteasome 26S subunit, non-ATPase 10): involved in, IEA
- PSMD5 (proteasome 26S subunit, non-ATPase 5): involved in, IEA
- PSMD9 (proteasome 26S subunit, non-ATPase 9): involved in, IEA; IBA

GO term: proteasome regulatory particle assembly
The aggregation, arrangement and bonding together of a mature, active proteasome regulatory particle complex.
Identifier: GO:0070682
Synonyms: proteasome regulatory complex assembly
Parent terms: is a proteasome assembly
